FGFR4 (Homo sapiens): relations recorded in curated interaction databases

FGFR4 interacts with ABCB5 (BioGRID) [PMID 28205554]; ABI2 (IntAct/BioGRID) [PMID 35384245]; ABL2 (IntAct/BioGRID) [PMID 35384245]; ABLIM1 (IntAct/BioGRID) [PMID 35384245]; ACBD3 (IntAct/BioGRID) [PMID 35384245]; ADAMTS12 (BioGRID) [PMID 33961781]; AGFG1 (IntAct/BioGRID) [PMID 35384245]; AHCYL1 (IntAct/BioGRID) [PMID 35384245]; AIP (IntAct/BioGRID) [PMID 35384245]; AKT1 (BioGRID) [PMID 28205554]; ALB (IntAct/BioGRID) [PMID 35384245]; ALK (IntAct/BioGRID) [PMID 35384245]; ANGPTL4 (IntAct/BioGRID) [PMID 25640309]; ANKRD26 (IntAct/BioGRID) [PMID 35384245]; ANKS1A (IntAct/BioGRID) [PMID 35384245]; ANKS6 (IntAct/BioGRID) [PMID 35384245]; APBB1 (IntAct/BioGRID) [PMID 35384245]; APBB2 (IntAct/BioGRID) [PMID 35384245]; APC (IntAct/BioGRID) [PMID 35384245]; APPL1 (IntAct/BioGRID) [PMID 35384245]; APPL2 (IntAct/BioGRID) [PMID 35384245]; ARAF (BioGRID) [PMID 28205554]; ARF4 (IntAct/BioGRID) [PMID 35384245]; ARFGAP1 (IntAct/BioGRID) [PMID 35384245]; ARFGAP3 (IntAct/BioGRID) [PMID 35384245].
FGFR4 interacts with ARHGAP1 (IntAct/BioGRID) [PMID 35384245]; ARHGEF10 (IntAct/BioGRID) [PMID 35384245]; ARNT (BioGRID) [PMID 28205554]; ARPC3 (IntAct/BioGRID) [PMID 35384245]; ASAP1 (IntAct/BioGRID) [PMID 35384245]; ASNS (IntAct/BioGRID) [PMID 35384245]; ATAD3B (IntAct/BioGRID) [PMID 35384245]; ATF2 (BIND) [PMID 15546613]; BAIAP2 (IntAct/BioGRID) [PMID 35384245]; BAIAP2L1 (IntAct/BioGRID) [PMID 35384245]; BCAR1 (BioGRID) [PMID 36736316]; BCAS3 (IntAct/BioGRID) [PMID 35384245]; BCAS4 (BioGRID) [PMID 35384245]; BECN1 (BioGRID) [PMID 28205554]; BICD1 (IntAct/BioGRID) [PMID 35384245]; BLID (IntAct/BioGRID) [PMID 25640309]; BTLA (BioGRID) [PMID 33961781]; C1QB (BioGRID) [PMID 33961781]; C1orf198 (IntAct/BioGRID) [PMID 35384245]; C1orf54 (BioGRID) [PMID 33961781]; CABLES1 (IntAct/BioGRID) [PMID 35384245]; CACYBP (IntAct/BioGRID) [PMID 35384245]; CALM1 (BioGRID) [PMID 35384245]; CALM2 (IntAct/BioGRID) [PMID 35384245]; CALM3 (BioGRID) [PMID 35384245].
FGFR4 interacts with CALU (IntAct/BioGRID) [PMID 35384245]; CANX (IntAct/BioGRID) [PMID 35384245]; CASC3 (IntAct/BioGRID) [PMID 25640309]; CBL (IntAct/BioGRID) [PMID 35384245]; CBLB (IntAct/BioGRID) [PMID 35384245]; CBLC (BioGRID) [PMID 28205554]; CBLN4 (BioGRID) [PMID 33961781]; CC2D1A (IntAct/BioGRID) [PMID 35384245]; CCDC124 (IntAct/BioGRID) [PMID 35384245]; CCDC6 (BioGRID) [PMID 35384245]; CCDC85C (IntAct/BioGRID) [PMID 35384245]; CCL22 (BioGRID) [PMID 33961781]; CCND2 (BioGRID) [PMID 28205554]; CCNE1 (BioGRID) [PMID 28205554]; CD44 (BioGRID) [PMID 28205554]; CDC37 (IntAct/BioGRID) [PMID 35384245]; CDC6 (BIND) [PMID 16109380]; CDCA3 (IntAct/BioGRID) [PMID 35384245]; CDH2 (HPRD) [PMID 9168198]; CDK1 (IntAct/BioGRID) [PMID 35384245]; CDK4 (BioGRID) [PMID 28205554]; CDK6 (BioGRID) [PMID 28205554]; CDK9 (IntAct/BioGRID) [PMID 23455922]; CDKN2A (BioGRID) [PMID 28205554]; CDKN2B (BioGRID) [PMID 28205554].
FGFR4 interacts with CDKN2C (BioGRID) [PMID 28205554]; CEP192 (BioGRID) [PMID 36736316]; CEP55 (IntAct/BioGRID) [PMID 35384245]; CEP85 (IntAct/BioGRID) [PMID 35384245]; CFC1 (BioGRID) [PMID 33961781]; CHMP2B (IntAct/BioGRID) [PMID 35384245]; CHMP4B (IntAct/BioGRID) [PMID 35384245]; CLEC4A (BioGRID) [PMID 33961781]; CLINT1 (IntAct/BioGRID) [PMID 35384245]; CNNM3 (IntAct/BioGRID) [PMID 35384245]; CPVL (IntAct/BioGRID) [PMID 35384245]; CRIPTO (BioGRID) [PMID 33961781]; CRK (IntAct/BioGRID) [PMID 35384245]; CRKL (IntAct/BioGRID) [PMID 35384245]; CRLF1 (BioGRID) [PMID 33961781]; CRLF2 (BioGRID) [PMID 33961781]; CSNK2A1 (BIND) [PMID 15893730]; CSNK2B (BIND) [PMID 15893730]; CST9L (BioGRID) [PMID 33961781]; CTDP1 (BIND) [PMID 15893730]; CTNNAL1 (IntAct/BioGRID) [PMID 35384245]; CUEDC2 (IntAct/BioGRID) [PMID 35384245]; CX3CL1 (BioGRID) [PMID 33961781]; CYFIP2 (IntAct/BioGRID) [PMID 35384245]; CYLD (IntAct/BioGRID) [PMID 35384245].
FGFR4 interacts with DAB2 (IntAct/BioGRID) [PMID 35384245]; DENND4C (IntAct/BioGRID) [PMID 35384245]; DEPDC1B (IntAct/BioGRID) [PMID 35384245]; DIP2A (IntAct/BioGRID) [PMID 35384245]; DIP2B (IntAct/BioGRID) [PMID 35384245]; DIRAS3 (IntAct/BioGRID) [PMID 25640309]; DLG5 (IntAct/BioGRID) [PMID 35384245]; DNAJA2 (IntAct/BioGRID) [PMID 35384245]; DNAJA3 (IntAct/BioGRID) [PMID 35384245]; DNAJB11 (IntAct/BioGRID) [PMID 35384245]; DNAJB9 (BioGRID) [PMID 33961781]; DNAJC7 (IntAct/BioGRID) [PMID 35384245]; DNASE1L1 (BioGRID) [PMID 33961781]; DNM2 (BioGRID) [PMID 36736316]; DNM3 (BioGRID) [PMID 36736316]; DPEP2 (BioGRID) [PMID 33961781]; DR1 (BIND) [PMID 15893730]; DRAP1 (BIND) [PMID 15893730]; DSG2 (IntAct/BioGRID) [PMID 35384245]; DTNB (IntAct/BioGRID) [PMID 35384245]; E2F1 (BIND) [PMID 15706352]; E2F2 (BIND) [PMID 15706352]; E2F3 (BIND) [PMID 15706352]; E2F4 (BIND) [PMID 11799067, 15525513, 15706352, 15782160]; EDAR (BioGRID) [PMID 33961781].
FGFR4 interacts with EDF1 (IntAct/BioGRID) [PMID 35384245]; EDN3 (BioGRID) [PMID 33961781]; EFR3B (IntAct/BioGRID) [PMID 35384245]; EGLN1 (IntAct/BioGRID) [PMID 35384245]; EHBP1 (IntAct/BioGRID) [PMID 35384245]; ELSPBP1 (BioGRID) [PMID 33961781]; EMD (IntAct/BioGRID) [PMID 35384245]; EPCAM (IntAct/BioGRID) [PMID 35384245]; EPDR1 (BioGRID) [PMID 33961781]; EPHA2 (IntAct/BioGRID) [PMID 28205554, 35384245]; EPHA4 (BioGRID/HPRD) [PMID 16365308]; EPHA7 (BioGRID) [PMID 33961781]; EPN2 (IntAct/BioGRID) [PMID 35384245]; EPS15 (IntAct/BioGRID) [PMID 35384245]; EPSTI1 (IntAct/BioGRID) [PMID 25640309]; ERBB2 (BioGRID) [PMID 28205554, 30898150]; ERBIN (IntAct/BioGRID) [PMID 35384245]; ERC1 (IntAct/BioGRID) [PMID 35384245]; ERCC3 (BIND) [PMID 15893730]; ERLIN1 (IntAct/BioGRID) [PMID 35384245]; ERLIN2 (IntAct/BioGRID) [PMID 35384245]; ERP29 (IntAct/BioGRID) [PMID 35384245]; ERRFI1 (IntAct/BioGRID) [PMID 25640309]; EVI5 (BioGRID) [PMID 33961781]; EZR (IntAct/BioGRID) [PMID 35384245].
FGFR4 interacts with FAM131B (BioGRID) [PMID 35384245]; FAM135A (IntAct/BioGRID) [PMID 35384245]; FAM171A1 (IntAct/BioGRID) [PMID 35384245]; FAM171A2 (IntAct/BioGRID) [PMID 35384245]; FBXO2 (BioGRID) [PMID 33961781]; FBXO6 (BioGRID) [PMID 33961781]; FCGR3B (BioGRID) [PMID 33961781]; FCGRT (IntAct/BioGRID) [PMID 28514442, 33961781]; FCHO2 (IntAct/BioGRID) [PMID 35384245]; FERMT2 (IntAct/BioGRID) [PMID 35384245]; FGD1 (IntAct/BioGRID) [PMID 35384245]; FGF1 (IntAct/DIP/BioGRID/HPRD) [PMID 1709094, 7680645, 10336501, 10736564, 11714710, 25241761 and 1 more]; FGF17 (HPRD) [PMID 10751172]; FGF18 (HPRD) [PMID 10751172]; FGF19 (IntAct/DIP/BioGRID/HPRD) [PMID 10525310, 19706524]; FGF2 (IntAct/DIP/BioGRID/HPRD) [PMID 7680645, 8530375, 35384245, 36736316]; FGF3 (HPRD) [PMID 8663044]; FGF4 (HPRD) [PMID 8663044]; FGF5 (IntAct/BioGRID/HPRD) [PMID 8663044, 25241761]; FGF6 (HPRD) [PMID 1385111]; FGF7 (HPRD) [PMID 7680645]; FGF8 (HPRD) [PMID 10736564]; FGF9 (HPRD) [PMID 8663044]; FGFR1 (IntAct/BioGRID) [PMID 35384245]; FHL3 (IntAct/BioGRID) [PMID 35384245].
FGFR4 interacts with FLOT2 (IntAct/BioGRID) [PMID 35384245]; FNBP1L (IntAct/BioGRID) [PMID 35384245]; FOXM1 (BIND) [PMID 15654331]; FRS2 (IntAct/BioGRID) [PMID 35384245]; FTSJ1 (IntAct/BioGRID) [PMID 35384245]; FZD7 (BioGRID) [PMID 33961781]; FZR1 (BioGRID) [PMID 28205554]; GAB1 (IntAct/BioGRID) [PMID 35384245]; GGA1 (IntAct/BioGRID) [PMID 35384245]; GGA2 (IntAct/BioGRID) [PMID 35384245]; GGA3 (IntAct/BioGRID) [PMID 35384245]; GGH (BioGRID) [PMID 33961781]; GLCE (IntAct/BioGRID) [PMID 25640309]; GLIS2 (BioGRID) [PMID 28205554]; GLUD1 (IntAct/BioGRID) [PMID 35384245]; GOPC (IntAct/BioGRID) [PMID 35384245]; GORASP2 (IntAct/BioGRID) [PMID 35384245]; GPIHBP1 (BioGRID) [PMID 33961781]; GPRIN1 (IntAct/BioGRID) [PMID 35384245]; GPRIN3 (IntAct/BioGRID) [PMID 35384245]; GPSM1 (IntAct/BioGRID) [PMID 35384245]; GRB2 (IntAct/BioGRID) [PMID 35384245]; GRIP1 (IntAct/BioGRID) [PMID 35384245]; GRIPAP1 (IntAct/BioGRID) [PMID 35384245]; GRM1 (BioGRID) [PMID 28205554].
FGFR4 interacts with GTF2F1 (BIND) [PMID 15893730]; GTF2IRD1 (IntAct/BioGRID) [PMID 35384245]; GTPBP1 (IntAct/BioGRID) [PMID 35384245]; GXYLT1 (BioGRID) [PMID 33961781]; HADHA (IntAct/BioGRID) [PMID 35384245]; HADHB (IntAct/BioGRID) [PMID 35384245]; HEXIM1 (BioGRID) [PMID 29845934]; HGF (BioGRID) [PMID 28205554]; HGS (IntAct/BioGRID) [PMID 35384245]; HIF1A (BioGRID) [PMID 28205554]; HLA-A (IntAct/BioGRID) [PMID 35384245]; HSD17B4 (IntAct/BioGRID) [PMID 35384245]; HSP90AA1 (IntAct/BioGRID) [PMID 35384245]; HSP90AB1 (IntAct/BioGRID) [PMID 35384245]; HSPA1A (BioGRID) [PMID 35384245]; HSPA1B (BioGRID) [PMID 35384245]; HSPA7 (BioGRID) [PMID 35384245]; HYOU1 (IntAct/BioGRID) [PMID 35384245]; IDS (BioGRID) [PMID 33961781]; IGF1R (BioGRID) [PMID 28205554]; IGLL5 (BioGRID) [PMID 33961781]; IL5RA (BioGRID) [PMID 33961781]; INS (BioGRID) [PMID 33961781]; IQCJ-SCHIP1 (BioGRID) [PMID 35384245]; IRAK1 (IntAct/BioGRID) [PMID 35384245].
FGFR4 interacts with IRS4 (IntAct/BioGRID) [PMID 35384245]; ITSN1 (IntAct/BioGRID) [PMID 35384245]; ITSN2 (IntAct/BioGRID) [PMID 35384245]; JPH1 (IntAct/BioGRID) [PMID 35384245]; JUN (BIND) [PMID 15546613]; KCNE3 (BioGRID) [PMID 33961781]; KCTD3 (IntAct/BioGRID) [PMID 35384245]; KDELR2 (BioGRID) [PMID 28205554]; KDM5A (BIND) [PMID 15949438]; KIAA1191 (IntAct/BioGRID) [PMID 35384245]; KIAA1671 (IntAct/BioGRID) [PMID 35384245]; KIDINS220 (IntAct/BioGRID) [PMID 35384245]; KLB (BioGRID) [PMID 17623664]; KLHL22 (IntAct/BioGRID) [PMID 35384245]; KLK2 (BioGRID) [PMID 33961781]; LARP7 (BioGRID) [PMID 29845934]; LASP1 (IntAct/BioGRID) [PMID 35384245]; LATS2 (BioGRID) [PMID 28205554]; LILRA5 (BioGRID) [PMID 33961781]; LIPG (BioGRID) [PMID 33961781]; LRATD2 (IntAct/BioGRID) [PMID 25640309]; LRBA (IntAct/BioGRID) [PMID 35384245]; LRPAP1 (IntAct/BioGRID) [PMID 35384245]; LRRIQ1 (IntAct/BioGRID) [PMID 28514442, 33961781]; LSR (IntAct/BioGRID) [PMID 35384245].
FGFR4 interacts with LY86 (BioGRID) [PMID 33961781]; LYN (IntAct/BioGRID) [PMID 35384245]; LYPD1 (BioGRID) [PMID 33961781]; LYPD4 (BioGRID) [PMID 33961781]; LYZL1 (BioGRID) [PMID 33961781]; MAP2K3 (BioGRID) [PMID 28205554, 28628118]; MAP2K5 (BioGRID) [PMID 28205554]; MAP2K6 (BioGRID) [PMID 28205554]; MAP3K5 (BioGRID) [PMID 28205554]; MAP4K4 (IntAct/BioGRID) [PMID 35384245]; MAPK14 (BioGRID) [PMID 28205554]; MAPRE1 (IntAct/BioGRID) [PMID 35384245]; MARCHF1 (BioGRID) [PMID 33961781]; MB21D2 (IntAct/BioGRID) [PMID 35384245]; MCM5 (BIND) [PMID 16109380]; MDM4 (BioGRID) [PMID 28205554]; MED23 (BIND) [PMID 15893730]; MET (BioGRID) [PMID 28205554]; MICALL1 (IntAct/BioGRID) [PMID 35384245]; MMP14 (IntAct/DIP) [PMID 20798051]; MPP1 (IntAct/BioGRID) [PMID 35384245]; MRAP2 (IntAct/BioGRID) [PMID 28514442, 33961781]; MSH2 (BioGRID) [PMID 28205554]; MSN (IntAct/BioGRID) [PMID 35384245]; MTA3 (IntAct/BioGRID) [PMID 25640309].
FGFR4 interacts with MTMR6 (IntAct/BioGRID) [PMID 35384245]; MTMR9 (IntAct/BioGRID) [PMID 35384245]; MYC (BIND/BioGRID) [PMID 15944709, 28205554]; MYO6 (IntAct/BioGRID) [PMID 35384245]; NBEA (IntAct/BioGRID) [PMID 35384245]; NCAM1 (IntAct/BioGRID) [PMID 35384245]; NCK1 (IntAct/BioGRID) [PMID 35384245]; NCK2 (IntAct/BioGRID) [PMID 35384245]; NCOA7 (IntAct/BioGRID) [PMID 35384245]; NCR3 (BioGRID) [PMID 33961781]; NCR3LG1 (IntAct/BioGRID) [PMID 35384245]; NDUFA4 (IntAct/BioGRID) [PMID 35384245]; NF2 (IntAct/BioGRID) [PMID 28205554, 35384245]; NHSL3 (IntAct/BioGRID) [PMID 35384245]; NIBAN2 (IntAct/BioGRID) [PMID 35384245]; NISCH (IntAct/BioGRID) [PMID 35384245]; NOTCH2 (IntAct/BioGRID) [PMID 35384245]; NRSN1 (BioGRID) [PMID 33961781]; NSD3 (IntAct/BioGRID) [PMID 25640309]; NTF3 (BioGRID) [PMID 33961781]; NTPCR (IntAct/BioGRID) [PMID 35384245]; NUDT19 (IntAct/BioGRID) [PMID 35384245]; NUMB (IntAct/BioGRID) [PMID 35384245]; NUMBL (IntAct/BioGRID) [PMID 35384245]; NUP155 (IntAct/BioGRID) [PMID 35384245].
FGFR4 interacts with NXPH3 (BioGRID) [PMID 33961781]; OCRL (IntAct/BioGRID) [PMID 35384245]; ORC1 (BIND) [PMID 16109380]; ORC2 (BIND) [PMID 16109380]; ORC4 (BIND) [PMID 16109380]; OSGIN1 (IntAct/BioGRID) [PMID 25640309]; PACSIN2 (IntAct/BioGRID) [PMID 35384245]; PAK2 (IntAct/BioGRID) [PMID 35384245]; PARK7 (IntAct/BioGRID) [PMID 35384245]; PCDH7 (IntAct/BioGRID) [PMID 35384245]; PCM1 (BioGRID) [PMID 35384245]; PDGFRA (BioGRID) [PMID 28205554, 33961781]; PDIA3 (IntAct/BioGRID) [PMID 35384245]; PDIA4 (IntAct/BioGRID) [PMID 35384245]; PDLIM2 (IntAct/BioGRID) [PMID 25640309]; PDXDC1 (IntAct/BioGRID) [PMID 35384245]; PDZD11 (IntAct/BioGRID) [PMID 35384245]; PEAK1 (IntAct/BioGRID) [PMID 35384245]; PFKP (IntAct/BioGRID) [PMID 35384245]; PGRMC2 (IntAct/BioGRID) [PMID 35384245]; PHACTR4 (IntAct/BioGRID) [PMID 35384245]; PHLDB1 (IntAct/BioGRID) [PMID 35384245]; PI15 (BioGRID) [PMID 33961781]; PIK3C2B (IntAct/BioGRID) [PMID 35384245]; PIK3CA (IntAct/BioGRID) [PMID 35384245].
FGFR4 interacts with PIK3R1 (IntAct/BioGRID) [PMID 35384245]; PIK3R2 (IntAct/BioGRID) [PMID 35384245]; PIK3R3 (IntAct/BioGRID) [PMID 35384245]; PKM (IntAct) [PMID 24606918]; PLCG1 (IntAct/BioGRID/HPRD) [PMID 7518429, 35384245, 36736316]; PLEKHA1 (IntAct/BioGRID) [PMID 35384245]; PLEKHA5 (IntAct/BioGRID) [PMID 35384245]; POLR2A (BIND) [PMID 15899964]; POLR2D (BIND) [PMID 15893730]; PPFIA1 (IntAct/BioGRID) [PMID 35384245]; PPFIBP1 (IntAct/BioGRID) [PMID 35384245]; PPP3CA (IntAct/BioGRID) [PMID 28065597]; PRG2 (BioGRID) [PMID 33961781]; PRTN3 (BioGRID) [PMID 33961781]; PRUNE1 (IntAct/BioGRID) [PMID 35384245]; PSD3 (IntAct/BioGRID) [PMID 35384245]; PSMC3IP (IntAct/BioGRID) [PMID 25640309]; PSTPIP2 (IntAct/BioGRID) [PMID 35384245]; PTH2R (BioGRID) [PMID 33961781]; PTK7 (IntAct/BioGRID) [PMID 35384245]; PTPN11 (IntAct/BioGRID) [PMID 28065597, 35384245]; PTPN12 (IntAct/BioGRID) [PMID 28065597]; PTPN6 (IntAct/BioGRID) [PMID 28065597]; PTPRR (IntAct/BioGRID) [PMID 28065597]; RAB11FIP1 (IntAct/BioGRID) [PMID 35384245].
FGFR4 interacts with RAB11FIP5 (IntAct/BioGRID) [PMID 35384245]; RABL6 (IntAct/BioGRID) [PMID 35384245]; RAF1 (BioGRID) [PMID 28205554]; RANBP9 (IntAct/BioGRID) [PMID 35384245]; RASL10B (IntAct/BioGRID) [PMID 25640309]; RASSF1 (BioGRID) [PMID 28205554]; RB1 (BIND) [PMID 15949438]; RBL2 (BIND) [PMID 15525513, 15949438]; RBSN (IntAct/BioGRID) [PMID 35384245]; RDX (IntAct/BioGRID) [PMID 35384245]; RELL1 (IntAct/BioGRID) [PMID 35384245]; RET (IntAct/BioGRID) [PMID 35384245]; RHOBTB1 (BIND) [PMID 15949438]; RNF20 (IntAct/BioGRID) [PMID 25640309]; ROBO1 (IntAct/BioGRID) [PMID 35384245]; ROR2 (IntAct/BioGRID) [PMID 35384245]; ROS1 (BioGRID) [PMID 28205554]; RPS6KA1 (IntAct/BioGRID) [PMID 35384245]; RPS6KA3 (IntAct/BioGRID) [PMID 35384245]; RPS6KA6 (BioGRID) [PMID 35384245]; RRM2 (IntAct/BioGRID) [PMID 35384245]; RTN4R (BioGRID) [PMID 33961781]; RYK (BioGRID) [PMID 33961781]; SCFD1 (IntAct/BioGRID) [PMID 35384245]; SCGB2A2 (IntAct/BioGRID) [PMID 28514442, 33961781].
FGFR4 interacts with SCGB3A1 (IntAct/BioGRID) [PMID 25640309]; SCHIP1 (IntAct/BioGRID) [PMID 35384245]; SCOC (IntAct/BioGRID) [PMID 35384245]; SCRIB (IntAct/BioGRID) [PMID 35384245]; SCYL2 (IntAct/BioGRID) [PMID 35384245]; SDF2L1 (BioGRID) [PMID 33961781]; SEC23A (IntAct/BioGRID) [PMID 35384245]; SEC23B (IntAct/BioGRID) [PMID 35384245]; SEC23IP (IntAct/BioGRID) [PMID 35384245]; SEC24A (IntAct/BioGRID) [PMID 35384245]; SEC24B (IntAct/BioGRID) [PMID 35384245]; SEC31A (IntAct/BioGRID) [PMID 35384245]; SEH1L (BioGRID) [PMID 36736316]; SEPTIN10 (IntAct/BioGRID) [PMID 35384245]; SEPTIN11 (IntAct/BioGRID) [PMID 35384245]; SEPTIN3 (IntAct/BioGRID) [PMID 35384245]; SEPTIN5 (IntAct/BioGRID) [PMID 35384245]; SEPTIN6 (IntAct/BioGRID) [PMID 35384245]; SEPTIN8 (IntAct/BioGRID) [PMID 35384245]; SEPTIN9 (IntAct/BioGRID) [PMID 35384245]; SH3D19 (IntAct/BioGRID) [PMID 35384245]; SH3PXD2B (IntAct/BioGRID) [PMID 35384245]; SH3RF1 (IntAct/BioGRID) [PMID 35384245]; SHB (IntAct/BioGRID) [PMID 35384245]; SHC1 (IntAct/BioGRID) [PMID 35384245].
FGFR4 interacts with SHKBP1 (IntAct/BioGRID) [PMID 35384245]; SHMT1 (IntAct/BioGRID) [PMID 35384245]; SIRPD (BioGRID) [PMID 33961781]; SLC1A5 (IntAct/BioGRID) [PMID 35384245]; SLC25A3 (IntAct/BioGRID) [PMID 35384245]; SLC38A1 (IntAct/BioGRID) [PMID 35384245]; SLC39A10 (IntAct/BioGRID) [PMID 35384245]; SLC39A5 (IntAct/BioGRID) [PMID 28514442, 33961781]; SLC6A15 (IntAct/BioGRID) [PMID 35384245]; SMAP1 (IntAct/BioGRID) [PMID 35384245]; SMAP2 (IntAct/BioGRID) [PMID 35384245]; SMCR8 (IntAct/BioGRID) [PMID 35384245]; SNAP29 (IntAct/BioGRID) [PMID 35384245]; SNTB1 (IntAct/BioGRID) [PMID 35384245]; SNTB2 (IntAct/BioGRID) [PMID 35384245]; SNX2 (IntAct/BioGRID) [PMID 35384245]; SORBS1 (IntAct/BioGRID) [PMID 35384245]; SPATA2 (IntAct/BioGRID) [PMID 35384245]; ST13P4 (IntAct/BioGRID) [PMID 35384245]; STAM (IntAct/BioGRID) [PMID 35384245]; STAM2 (IntAct/BioGRID) [PMID 35384245]; STAT1 (HPRD) [PMID 7657660]; STAT3 (HPRD) [PMID 11940572]; STAT5A (BIND) [PMID 15735688]; STEAP3 (IntAct/BioGRID) [PMID 35384245].
FGFR4 interacts with STK11 (BioGRID) [PMID 28205554]; STON1 (IntAct/BioGRID) [PMID 35384245]; SUB1 (BIND) [PMID 15893730]; SUGT1 (IntAct/BioGRID) [PMID 35384245]; SWAP70 (IntAct/BioGRID) [PMID 35384245]; SYAP1 (IntAct/BioGRID) [PMID 35384245]; SYNRG (IntAct/BioGRID) [PMID 35384245]; TAF1 (BIND) [PMID 15899964]; TANC1 (IntAct/BioGRID) [PMID 35384245]; TBP (BIND) [PMID 15893730]; TCTN1 (BioGRID) [PMID 33961781]; TEAD2 (BioGRID) [PMID 28205554]; TERT (BioGRID) [PMID 28205554]; TFG (IntAct/BioGRID) [PMID 35384245]; TGFBR2 (BioGRID) [PMID 33961781]; TGOLN2 (BioGRID) [PMID 35696571]; THRSP (IntAct/BioGRID) [PMID 25640309]; TJAP1 (IntAct/BioGRID) [PMID 35384245]; TM2D3 (BioGRID) [PMID 33961781]; TMEM30B (IntAct/BioGRID) [PMID 28514442, 33961781]; TMEM59 (BioGRID) [PMID 33961781]; TMEM87A (BioGRID) [PMID 33961781]; TMX1 (IntAct/BioGRID) [PMID 28514442]; TNFRSF10A (IntAct/BioGRID) [PMID 28514442]; TNIK (IntAct/BioGRID) [PMID 35384245].
FGFR4 interacts with TP53 (BioGRID) [PMID 28205554]; TRAPPC8 (IntAct/BioGRID) [PMID 35384245]; TRGV3 (BioGRID) [PMID 33961781]; TRIOBP (IntAct/BioGRID) [PMID 35384245]; TRIP11 (IntAct/BioGRID) [PMID 35384245]; TRIP6 (IntAct/BioGRID) [PMID 35384245]; TSC1 (BioGRID) [PMID 28205554]; TSG101 (IntAct/BioGRID) [PMID 35384245]; TTYH2 (BioGRID) [PMID 28205554]; UACA (IntAct/BioGRID) [PMID 35384245]; UBE2M (IntAct/BioGRID) [PMID 35384245]; UBR4 (IntAct/BioGRID) [PMID 35384245]; UGT1A10 (BioGRID) [PMID 33961781]; ULK1 (IntAct/BioGRID) [PMID 35384245]; UNC45A (IntAct/BioGRID) [PMID 35384245]; UNC5B (IntAct/BioGRID) [PMID 35384245]; UQCC1 (BioGRID) [PMID 33961781]; USP6NL (IntAct/BioGRID) [PMID 35384245]; USP8 (IntAct/BioGRID) [PMID 35384245]; UTRN (IntAct/BioGRID) [PMID 35384245]; VAMP3 (IntAct/BioGRID) [PMID 35384245]; VANGL1 (IntAct/BioGRID) [PMID 35384245]; VANGL2 (IntAct/BioGRID) [PMID 35384245]; VCL (IntAct/BioGRID) [PMID 35384245]; VPS45 (IntAct/BioGRID) [PMID 35384245].
FGFR4 interacts with WASF2 (IntAct/BioGRID) [PMID 35384245]; WDR25 (BioGRID) [PMID 33961781]; WDR26 (BioGRID) [PMID 36736316]; WDR41 (IntAct/BioGRID) [PMID 35384245]; WDR44 (IntAct/BioGRID) [PMID 35384245]; WDR6 (IntAct/BioGRID) [PMID 35384245]; WIF1 (IntAct/BioGRID) [PMID 25640309]; WIPF2 (IntAct/BioGRID) [PMID 35384245]; XIAP (IntAct/BioGRID) [PMID 35384245]; XRN1 (IntAct/BioGRID) [PMID 35384245]; YKT6 (IntAct/BioGRID) [PMID 35384245]; YWHAB (BioGRID) [PMID 36736316]; ZC3HAV1 (IntAct/BioGRID) [PMID 35384245]; ZDHHC5 (IntAct/BioGRID) [PMID 35384245]; ZFYVE16 (IntAct/BioGRID) [PMID 35384245]; ZFYVE9 (IntAct/BioGRID) [PMID 35384245]; ZNF146 (IntAct/BioGRID) [PMID 35384245].
FGFR4 is in a complex with FGF19 (CORUM) [PMID 15689573, 17627937]; FGF21 (CORUM) [PMID 15689573, 17452648]; KLB (CORUM) [PMID 17452648, 17627937].